# SHC-related events triggered by IGF1R

Organism: Homo sapiens
Source: miEAA, miRPathDB Reactome mature

microRNAs (25):
hsa-miR-4643, hsa-miR-206, hsa-miR-4632-3p, hsa-let-7a-5p, hsa-miR-224-5p, hsa-miR-100-5p, hsa-miR-429, hsa-miR-200c-3p, hsa-miR-152-3p, hsa-miR-365a-3p, hsa-miR-543, hsa-miR-27b-3p, hsa-miR-200b-3p, hsa-miR-378a-3p, hsa-miR-145-5p, hsa-miR-27a-3p, hsa-miR-181a-5p, hsa-miR-143-3p, hsa-miR-466, hsa-miR-376c-3p, hsa-miR-133a-3p, hsa-miR-433-3p, hsa-miR-139-5p, hsa-miR-663a, hsa-miR-200a-3p
